Combined oxidative phosphorylation defect type 2 ORPHA:254920
Homo sapiens, Enrichr library Orphanet Augmented 2021

Set type: genes associated with a disease
Resource: http://www.orphadata.org/

Genes (101):
AIMP2, SNRPD2, MDH2, PA2G4, MRPS12, MRPS27, TMEM97, MRPS18B, TOMM22, NME1, RPP40, SNRPG, MRPL37, PSMD8, RPL7L1, TIMCC, MRPS7, TIMM8A, SFXN4, MRPL47, MRPL58, LSM5, NOP16, MRPL14, STOML2,
UQCRH, MRPS15, SSBP1, RAN, GART, PSMB5, CCDC51, MRPL21, PSMA4, ATP5MC3, GINS2, ILF2, LSM4, RPL26L1, OIP5, NHP2, EBNA1BP2, SNRPC, MRPS17, PSMA5, MRPL15, MTCH2, GGCT, CHCHD1, AHCY,
PSMA7, TSFM, PSMB1, SAE1, MRPL51, DAP3, NME2, EIF2S1, DCTPP1, MRPL30, TIMM17A, NUP37, COA4, SNRPD3, PPIA, PRDX3, PSMB2, ATP5MF, PHB1, MRPS35, MRPL27, GLRX3, NUDT15, VDAC2, UQCRFS1,
PSMD14, MRPL3, MRPS16, NDUFAB1, RNASEH2A, MRPL17, MRTO4, DTYMK, MRPS23, C1QBP, MRPL11, MRM2, ELP6, MRPL36, SNRPE, HINT1, XTBD1, TOMM5, ADSL, TIMM8B, EIF3I, PSMC3, BOLA3, ERH, UQCRQ,
PSMA2
